Transcription factor: TCF20 (transcription factor 20)
Species: Homo sapiens
Database: ChEA3, Enrichr query co-occurrence library
Content: the 300 genes that most often appear with the factor in gene lists submitted for enrichment analysis

Co-occurring genes (298):
NCOA3 CHD6 NCOR2 PXDN LRIG1 MRTFA POLR1G SRCAP AHNAK TRAF3 HHAT MACF1 EP300 RERE ARID1A NCOR1 ARID1B CHD7 ANKRD11 WNK1 PRRC2B SRRM2 CREBBP ZFHX3 PDPK1
CELSR1 MYH9 JMJD1C TRIO SPEN ZMYND8 BPTF HUWE1 PLEC NSD1 PRRC2C FLNB TNRC6B KMT2C BCLAF1 CACNA1A ASH1L LCOR NIPBL KMT2A GSE1 MKI67 ANK3 BAZ1B SMARCA4
DST MYCBP2 NAV2 TLE3 HOOK2 NFIX LARP1 NFIB FOXP1 PKN1 SPTBN1 MED13L UBR5 SON SIPA1L1 ADNP HOOK1 AKAP13 DPYSL2 DIDO1 RREB1 JARID2 TCF7L2 UTRN ATRX
HIPK2 CHD3 NOTCH2 EPRS1 CUX1 IGF1R AUTS2 KAT6A EP400 CHD2 MATR3 BRD4 BAZ2A KIF1B AGAP1 PUM1 CHD4 NUMA1 MAP1B CHD9 AURKB CTDSP2 HNRNPU DYNC1H1 ZNF462
SMARCC1 FASN ZMIZ1 MAP4K4 TRIP12 PITRM1 RNASE12 KMT2B SH3PXD2A IQSEC1 NCOA2 THRAP3 ILF3 FLNA NUP153 BIRC6 AFF4 SETD2 SYNE1 DNMT3A DHX15 NFIA AFF1 KHSRP MYO10
UBR4 TMPO PRRC2A EIF4G1 FOXK1 ERBIN EFNA2 GATAD2B NFIC AGO2 HERC1 PIK3R1 CHD8 SIPA1L3 EGR1 PLPPR3 CTNNB1 CTNND1 PIGU MPRIP DOCK9 FEM1C BHLHE40 PARD3 PUM2
ARHGAP35 NEDD4L GIGYF2 MGAM POLR2A PTPRJ BCR SMARCA2 SLC6A6 MLF2 TRPS1 NSD2 SORL1 DDX17 DLGAP5 AFDN SMG1 SMARCC2 NUP98 DLGAP4 FRYL FAT1 ASAP1 GSK3B IRS2
ATP2B1 NF1 NIN APP CNOT1 MYO9B ACTN1 DYRK1A ANKRD17 WDFY3 SETD5 BCL11B ACIN1 DDR2 PHF3 GTF2I KAT6B TPR RORA HCFC1 APC FOXO3 TNS3 GNPDA1 MINK1
NCOA6 ABHD2 MAPK1 INSL6 CLTC TLE4 PKP4 CADM1 CDK12 ARHGEF12 PTPRF ACACA DNPEP TANC2 IGF2R TBL1XR1 NUCKS1 AKT3 ATP2A2 ATF7IP SPTAN1 MAP4 TNS1 PRKCSH PSD3
NFAT5 FOXN3 NAV1 TRRAP MBD1 C1D LMNB1 ADD3 MEF2D CLASP1 RAPGEF2 PRDM2 SIN3A SATB1 TCOF1 SYNE2 EIF4G3 PLXNA1 MRTFB CMIP BCL11A NUFIP2 ZBTB20 NRIP1 ARHGAP21
ZFP36L2 HERC2 HIVEP2 TIAM1 AHCTF1 KIAA1217 CERS6 POLR1B AHDC1 CBX5 RBM39 SMAD3 HSP90AA1 ABLIM1 DAB2IP RBFOX2 CELF1 TJP1 RSF1 LMO7 PRKDC TNRC18 ZFP36L1 ATXN1 TJP2
NOTCH1 ERC1 MYO5A MAST4 PABPC1 POGZ RPRD2 ITPR1 MSI2 SCAF11 PLXNA2 ATP2B4 PTP4A3 SLC38A1 TOP2A YLPM1 MYH10 MED13 BRD3 ST3GAL1 MBNL1 JUN CHEK2
